Organism: Saccharomyces cerevisiae S288C
Source: Saccharomyces Genome Database phenotype annotations

Genes whose perturbation gives this phenotype (24):
- SKY1 (serine/threonine protein kinase SKY1): null, systematic mutation set PMID:21724935
- SGF11 (SAGA histone acetyltransferase complex subunit SGF11): null, systematic mutation set PMID:21724935
- LAF1 (Laf1p): null, systematic mutation set PMID:21724935
- HFI1 (Hfi1p): null, systematic mutation set PMID:21724935
- NCL1 (tRNA (cytosine-C5-)-methyltransferase): null, systematic mutation set PMID:21724935
- VMA6 (H(+)-transporting V0 sector ATPase subunit d): null, systematic mutation set PMID:21724935
- PTK2 (protein kinase PTK2): null, systematic mutation set PMID:21724935
- TDH3 (glyceraldehyde-3-phosphate dehydrogenase (phosphorylating) TDH3): null, systematic mutation set PMID:21724935
- YPL182C: null, systematic mutation set PMID:21724935
- MYO5 (myosin 5): null, systematic mutation set PMID:21724935
- RTK1 (putative serine/threonine protein kinase RTK1): null, systematic mutation set PMID:21724935
- FES1 (Hsp70 nucleotide exchange factor FES1): null, systematic mutation set PMID:21724935
- RRT16 (Dubious open reading frame; unlikely to encode a functional protein, based on available experimental and comparative sequence data; partially overlaps verified gene INP52; identified in a screen for mutants with decreased levels of rDNA transcription): null, systematic mutation set PMID:21724935
- UBP8 (ubiquitin-specific protease UBP8): null, systematic mutation set PMID:21724935
- YDL172C: null, systematic mutation set PMID:21724935
- ABP1 (Abp1p): null, systematic mutation set PMID:21724935
- INP52 (phosphatidylinositol-3-/phosphoinositide 5-phosphatase INP52): null, systematic mutation set PMID:21724935
- PAR32 (Par32p): null, systematic mutation set PMID:21724935
- HRK1 (putative serine/threonine protein kinase HRK1): null, systematic mutation set PMID:21724935
- PPZ1 (salt homeostasis regulator): null, systematic mutation set PMID:21724935
- SUR2 (sphingosine hydroxylase): null, systematic mutation set PMID:21724935
- BRP1 (Brp1p): null, systematic mutation set PMID:21724935
- SAP185 (Sap185p): null, systematic mutation set PMID:21724935
- PUF4 (Puf4p): null, systematic mutation set PMID:21724935

Phenotype: resistance to chemicals: increased (tetramethylammonium)
Parent terms: is a resistance to chemicals: increased
